Organism: Macaca mulatta
Source: Gene Ontology annotations
Aspect: molecular function
Evidence codes: IEA electronic annotation

Genes annotated directly (1):
- APLP1 (amyloid beta precursor like protein 1): enables, IEA

GO term: alpha-2B adrenergic receptor binding
Binding to an alpha-2B adrenergic receptor.
Identifier: GO:0031695
Parent terms: is a adrenergic receptor binding
